Organism: Sus scrofa
Source: Gene Ontology annotations
Aspect: cellular component
Evidence codes: IEA electronic annotation

Genes annotated directly (3):
- ABCC8 (ATP binding cassette subfamily C member 8): part of, IEA
- KCNJ11: part of, IEA
- KCNJ8: part of, IEA

GO term: inward rectifying potassium channel
A protein complex that comprises four pore-forming (Kir6.x) and four regulatory sulphonylurea receptor (SURx) subunits and forms a transmembrane channel through which ions may pass. The opening and closing of the channel is regulated by ATP: binding of ATP to the Kir6.x subunit inhibits channel activity, whereas binding of Mg2+-complexed ATP or ADP to the SURx subunit stimulates channel activity.
Identifier: GO:0008282
Synonyms: ATP-sensitive potassium channel complex; inward rectifying K+ channel
Parent terms: is a potassium channel complex; is a plasma membrane protein complex
